calcium- and calmodulin-responsive adenylate cyclase activity
Drosophila melanogaster, Gene Ontology annotations

Catalysis of the reaction: ATP = 3',5'-cyclic AMP + diphosphate, stimulated by calcium-bound calmodulin.

Identifier: GO:0008294
Synonyms: calcium- and calmodulin-responsive adenylyl cyclase activity; calcium/calmodulin-responsive adenylate cyclase activity
Parent terms: is a adenylate cyclase activity
Aspect: molecular function
Evidence codes: IDA direct assay; IMP mutant phenotype

Genes annotated directly (1):
- rut (rutabaga): enables, IDA PMID:1739965; IMP PMID:1739965
